Organism: Drosophila melanogaster
Source: Gene Ontology annotations
Aspect: molecular function
Evidence codes: IPI physical interaction

Genes annotated directly (1):
- Afti (Aftiphilin): enables, IPI with AP-1mu, AP-1gamma PMID:22389401

GO term: AP-1 adaptor complex binding
Binding to an AP-1 adaptor complex. The AP-1 adaptor complex is a heterotetrameric AP-type membrane coat adaptor complex that consists of beta1, gamma, mu1 and sigma1 subunits and links clathrin to the membrane surface of a vesicle. In at least humans, the AP-1 complex can be heterogeneric due to the existence of multiple subunit isoforms encoded by different genes (gamma1 and gamma2, mu1A and mu1B, and sigma1A, sigma1B and sigma1C).
Identifier: GO:0035650
Parent terms: is a protein-containing complex binding
